BLOC1S2
Homo sapiens, Enrichr library BioPlex 2017

Set type: proteins that physically interact with the named protein or belong to its complex
Resource: http://bioplex.hms.harvard.edu/

Genes (14):
- BCAS4 (breast carcinoma amplified sequence 4)
- BORCS6 (BLOC-1 related complex subunit 6)
- COG6 (component of oligomeric golgi complex 6)
- DTNBP1 (dystrobrevin binding protein 1)
- EXOC1 (exocyst complex component 1)
- IKBIP (IKBKB interacting protein)
- SCOC (short coiled-coil protein)
- SNX7 (sorting nexin 7)
- SYBU (syntabulin)
- TEX35 (testis expressed 35)
- TRIM69 (tripartite motif containing 69)
- TRIML2 (tripartite motif family like 2)
- TSKS (testis specific serine kinase substrate)
- WASHC3 (WASH complex subunit 3)
